Organism: Homo sapiens
Source: miEAA, GO Annotations indirect mature

microRNAs (163):
hsa-miR-3614-5p hsa-miR-5189-5p hsa-miR-6811-3p hsa-miR-4793-3p hsa-miR-4639-3p hsa-miR-892a hsa-miR-6829-3p hsa-miR-2909 hsa-miR-5579-3p hsa-miR-4320 hsa-miR-330-3p hsa-miR-661 hsa-miR-3606-3p hsa-miR-6895-5p hsa-miR-383-5p hsa-miR-504-3p hsa-miR-3160-3p hsa-miR-1234-3p hsa-miR-5186 hsa-miR-1304-3p hsa-miR-31-5p hsa-miR-214-5p hsa-miR-4266 hsa-miR-155-5p hsa-miR-558
hsa-miR-6727-3p hsa-miR-3613-3p hsa-miR-6499-5p hsa-miR-887-5p hsa-miR-1247-3p hsa-miR-3652 hsa-miR-544a hsa-miR-144-3p hsa-miR-30a-5p hsa-miR-192-5p hsa-miR-26b-5p hsa-miR-1976 hsa-miR-6840-3p hsa-miR-2467-3p hsa-miR-3677-5p hsa-miR-1285-5p hsa-miR-34b-3p hsa-miR-939-3p hsa-miR-377-5p hsa-miR-3122 hsa-miR-4518 hsa-miR-218-5p hsa-miR-4722-3p hsa-miR-616-5p hsa-miR-3664-5p
hsa-miR-4727-3p hsa-miR-96-5p hsa-miR-3135b hsa-miR-4284 hsa-miR-1827 hsa-miR-5698 hsa-miR-16-1-3p hsa-miR-935 hsa-miR-1285-3p hsa-miR-20a-3p hsa-miR-4423-5p hsa-miR-371b-5p hsa-miR-367-5p hsa-miR-6516-5p hsa-miR-215-5p hsa-miR-5693 hsa-miR-6888-3p hsa-miR-6888-5p hsa-miR-99a-5p hsa-miR-6501-5p hsa-miR-4512 hsa-miR-7107-5p hsa-miR-6500-3p hsa-miR-888-5p hsa-miR-1233-3p
hsa-miR-4762-5p hsa-miR-196a-3p hsa-miR-1267 hsa-miR-1225-3p hsa-miR-940 hsa-miR-6807-5p hsa-miR-219b-3p hsa-miR-6747-3p hsa-miR-383-3p hsa-miR-4439 hsa-miR-4711-3p hsa-miR-4487 hsa-miR-450a-1-3p hsa-miR-4683 hsa-miR-4465 hsa-miR-6808-5p hsa-miR-7846-3p hsa-miR-373-5p hsa-miR-4538 hsa-miR-302f hsa-miR-512-5p hsa-miR-6860 hsa-miR-4430 hsa-miR-510-5p hsa-miR-203a-3p
hsa-miR-8062 hsa-miR-324-5p hsa-miR-455-3p hsa-miR-3136-5p hsa-miR-7703 hsa-miR-4277 hsa-miR-658 hsa-miR-4779 hsa-miR-4453 hsa-let-7f-5p hsa-miR-4695-5p hsa-miR-6894-5p hsa-miR-6828-5p hsa-miR-6750-3p hsa-miR-6499-3p hsa-miR-574-5p hsa-miR-665 hsa-miR-744-3p hsa-miR-374a-5p hsa-miR-7160-3p hsa-miR-6086 hsa-miR-185-5p hsa-miR-193b-3p hsa-miR-5680 hsa-miR-3187-5p
hsa-miR-513a-3p hsa-miR-4257 hsa-miR-216a-5p hsa-miR-3120-5p hsa-miR-24-3p hsa-miR-6781-5p hsa-miR-3913-5p hsa-miR-6867-5p hsa-miR-4637 hsa-miR-4460 hsa-miR-584-3p hsa-miR-148b-3p hsa-miR-3664-3p hsa-miR-122-5p hsa-miR-6514-3p hsa-miR-513c-3p hsa-miR-3658 hsa-miR-1266-5p hsa-miR-943 hsa-miR-4768-3p hsa-miR-3065-5p hsa-miR-1296-5p hsa-miR-6513-5p hsa-miR-6791-3p hsa-miR-7856-5p
hsa-miR-6874-3p hsa-miR-4722-5p hsa-miR-6893-5p hsa-miR-6794-3p hsa-miR-148b-5p hsa-miR-26a-5p hsa-miR-6513-3p hsa-miR-7977 hsa-miR-1297 hsa-miR-6850-3p hsa-miR-143-5p hsa-miR-612 hsa-miR-4279

microRNA set: MutSalpha complex binding (GO:0032407)
